Hypergammaglobulinemia
Homo sapiens, DISEASES (Jensen lab), knowledge channel; confidence from 1 to 5

An excess of GAMMA-GLOBULINS in the serum due to chronic infections or PARAPROTEINEMIAS.

Identifier: DOID:9005358
Synonyms: Hypergammaglobulinemia; Hypergammaglobulinemias; Hyperimmunoglobulinemia; Hyperimmunoglobulinemias
Parent terms: is a blood protein disease; is a Signs and Symptoms; is a Immunoproliferative Disorders
Child terms with annotated genes: mevalonic aciduria (3); monoclonal gammopathy of uncertain significance (2)

Genes annotated directly (3):
- CD40LG (CD40 ligand): confidence 5, MedlinePlus
- STAT3 (signal transducer and activator of transcription 3): confidence 5, MedlinePlus
- ZNF341 (zinc finger protein 341): confidence 5, MedlinePlus

Further genes annotated to more specific terms (3):
- SAA2 (serum amyloid A2)
- SAA1 (serum amyloid A1)
- MVK (mevalonate kinase)
